# abnormal actin cytoskeleton during meiosis

Organism: Schizosaccharomyces pombe
Source: PomBase single-locus phenotype annotations

A physical cellular phenotype in which the amount, distribution, or morphology of all or part of the actin cytoskeleton is abnormal during one or both meiotic nuclear divisions.

Genes whose perturbation gives this phenotype (1):
- myo1 (myosin I myo1): myo1delta (deletion, microscopy) PMID:11260263

Identifier: FYPO:0005666
Synonyms: abnormal actin cytoskeleton during meiotic nuclear division; abnormal actin cytoskeleton physical object quality during meiosis
Parent terms: is a abnormal actin cytoskeleton
